microRNA set: mesenchymal cell migration (GO:0090497)
Species: Mus musculus
Database: miEAA, GO Annotations indirect mature

microRNAs (3):
- mmu-miR-17-5p
- mmu-miR-669b-5p
- mmu-miR-3572-3p
